Organism: Homo sapiens
Source: Gene Ontology annotations
Aspect: biological process
Evidence codes: IBA biological aspect of ancestor; IDA direct assay; IEA electronic annotation; IMP mutant phenotype

Genes annotated directly (7):
- CHD1 (chromodomain helicase DNA binding protein 1): involved in, IBA
- CHD2 (chromodomain helicase DNA binding protein 2): involved in, IBA
- LIN54 (lin-54 DREAM MuvB core complex component): acts upstream of or within, IDA PMID:27465258
- MCM3AP (minichromosome maintenance complex component 3 associated protein): involved in, IDA PMID:23652018
- SETD2 (SET domain containing 2, histone lysine methyltransferase): involved in, IMP PMID:23325844
- SUPT16H (SPT16 homolog, facilitates chromatin remodeling subunit): involved in, IEA
- SUPT6H (SPT6 homolog, histone chaperone and transcription elongation factor): involved in, IBA

Further genes annotated to more specific terms (86):
UBN2, NAP1L5, NAP1L4, H2BC9, SHPRH, H2BC11, H3-3A, POLE3, H2AX, NPM1, ATAD2, MACROH2A1, H3C1, SMARCE1, SPTY2D1, H2AC25, H4C1, TNP1, NAP1L6P, TSPYL1, TSPYL6, H2BC1, HIRA, H2BC15, H1-2,
NAP1L3, ATAD2B, NAA60, CABIN1, HMGB2, MPO, CHAF1A, HMGA1, H1-8, H3-4, NAP1L2, CHRAC1, HP1BP3, H1-4, KAT6B, TSPYL3, H2AB2, MACROH2A2, H1-0, NFE2, SSRP1, TSPYL4, H1-3, TSPY2, H2BC10,
KAT6A, H4C7, H2AB1, TSPY3, NASP, BAZ1A, ASF1A, H2BC14, TSPY9, TSPYL5, SART3, PADI4, RSF1, H3C13, H2BC3, H1-10, UBN1, SMARCA5, TSPY8, CHAF1B, SET, GRWD1, H2BC21, TSPY4, H2BC13,
TSPYL2, H1-1, SOX9, DNAJC9, NAP1L1, TSPY1, H1-9P, H1-5, H1-6, TSPY10, SETSIP

GO term: nucleosome organization
A process that is carried out at the cellular level which results in the assembly, arrangement of constituent parts, or disassembly of one or more nucleosomes.
Identifier: GO:0034728
Synonyms: nucleosome organisation
Parent terms: is a chromatin remodeling; is a protein-DNA complex organization
Child terms with annotated genes: nucleosome assembly (79); nucleosome disassembly (13)
